Organism: Homo sapiens
Source: Gene Ontology annotations
Aspect: biological process
Evidence codes: IBA biological aspect of ancestor; IEA electronic annotation; IMP mutant phenotype

Genes annotated directly (1):
- AOC1 (amine oxidase copper containing 1): involved in, IMP PMID:8144586; IBA; IEA

Further genes annotated to more specific terms (5):
- PAOX (polyamine oxidase)
- AZIN1 (antizyme inhibitor 1)
- AZIN2 (antizyme inhibitor 2)
- ODC1 (ornithine decarboxylase 1)
- SAT1 (spermidine/spermine N1-acetyltransferase 1)

GO term: putrescine metabolic process
The chemical reactions and pathways involving putrescine, 1,4-diaminobutane; putrescine can be formed by decarboxylation of ornithine and is the metabolic precursor of spermidine and spermine.
Identifier: GO:0009445
Synonyms: putrescine metabolism
Parent terms: is a polyamine metabolic process
Child terms with annotated genes: putrescine biosynthetic process (4); putrescine catabolic process (2)
